Transcription factor: TCF7L2 (transcription factor 7 like 2)
Organism: Homo sapiens
Source: TFLink, small- and large-scale evidence (part 4 of 4)

Targets, continued:
SLC16A14, SLC16A3, SLC16A5, SLC16A6, SLC16A7, SLC16A9, SLC17A1, SLC17A2, SLC17A3, SLC17A5, SLC17A7, SLC17A9, SLC19A2, SLC19A4P, SLC1A1, SLC1A2, SLC1A3, SLC1A4, SLC1A5, SLC20A1, SLC20A2, SLC22A11, SLC22A14, SLC22A15, SLC22A23,
SLC22A31, SLC22A4, SLC22A5, SLC22A8, SLC24A1, SLC25A1, SLC25A10, SLC25A11, SLC25A12, SLC25A13, SLC25A14, SLC25A15, SLC25A16, SLC25A17, SLC25A19, SLC25A20, SLC25A21, SLC25A22, SLC25A23, SLC25A24, SLC25A25, SLC25A26, SLC25A27, SLC25A28, SLC25A29,
SLC25A3, SLC25A30, SLC25A32, SLC25A33, SLC25A35, SLC25A36, SLC25A37, SLC25A38, SLC25A39, SLC25A4, SLC25A40, SLC25A42, SLC25A44, SLC25A45, SLC25A5, SLC25A51, SLC25A53, SLC25A6, SLC26A11, SLC26A2, SLC26A4, SLC26A5, SLC26A6, SLC26A9, SLC27A1,
SLC27A2, SLC27A3, SLC27A4, SLC27A5, SLC27A6, SLC29A1, SLC29A2, SLC29A3, SLC2A1, SLC2A11, SLC2A13, SLC2A3, SLC2A4, SLC2A4RG, SLC2A6, SLC2A8, SLC2A9, SLC30A1, SLC30A10, SLC30A2, SLC30A4, SLC30A6, SLC30A7, SLC30A8, SLC30A9,
SLC31A1, SLC31A2, SLC33A1, SLC33A2, SLC34A1, SLC35A1, SLC35A2, SLC35A3, SLC35A4, SLC35A5, SLC35B1, SLC35B3, SLC35B4, SLC35C1, SLC35D1, SLC35D2, SLC35D4, SLC35E1, SLC35E2A, SLC35E2B, SLC35E3, SLC35E4, SLC35F2, SLC35F3, SLC35F5,
SLC35F6, SLC35G1, SLC35G2, SLC35G6, SLC35H1, SLC36A1, SLC36A3, SLC36A4, SLC37A2, SLC37A3, SLC38A1, SLC38A10, SLC38A12, SLC38A2, SLC38A6, SLC38A8, SLC38A9, SLC39A1, SLC39A10, SLC39A11, SLC39A13, SLC39A14, SLC39A3, SLC39A6, SLC39A7,
SLC39A8, SLC39A9, SLC3A2, SLC40A1, SLC41A1, SLC41A2, SLC41A3, SLC43A1, SLC43A2, SLC43A3, SLC44A1, SLC44A2, SLC44A3, SLC44A4, SLC45A1, SLC45A2, SLC45A3, SLC45A4, SLC46A1, SLC46A3, SLC47A1, SLC47A2, SLC48A1, SLC49A4, SLC4A10,
SLC4A11, SLC4A1AP, SLC4A2, SLC4A7, SLC4A9, SLC50A1, SLC51A, SLC51B, SLC52A3, SLC5A1, SLC5A11, SLC5A3, SLC5A4, SLC5A6, SLC60A1, SLC60A2, SLC61A1, SLC66A1, SLC66A2, SLC66A3, SLC67A1, SLC67A1-AS, SLC67A2, SLC68A1, SLC6A15,
SLC6A17, SLC6A4, SLC6A6, SLC6A9, SLC71A1, SLC71A2, SLC75A1, SLC7A1, SLC7A10, SLC7A11, SLC7A2, SLC7A5, SLC7A6, SLC7A6OS, SLC7A7, SLC7A8, SLC8A2, SLC8A3, SLC8B1, SLC9A1, SLC9A2, SLC9A5, SLC9A6, SLC9A7, SLC9A8,
SLC9A9, SLC9B1, SLC9B2, SLC9C1, SLC9C2, SLC9D1, SLCO1B3, SLCO2A1, SLCO2B1, SLCO3A1, SLCO4A1, SLCO4C1, SLCO5A1, SLFN12, SLFN12L, SLFN14, SLFN5, SLFNL1, SLIRP, SLIT1, SLIT2, SLIT3, SLITRK2, SLITRK3, SLITRK5,
SLK, SLMAP, SLPI, SLTM, SLU7, SLURP2, SLX4, SLX4IP, SLX9, SMAD1, SMAD2, SMAD3, SMAD4, SMAD5, SMAD6, SMAD7, SMAGP, SMAP1, SMAP2, SMARCA1, SMARCA2, SMARCA4, SMARCA5, SMARCAD1, SMARCAL1,
SMARCB1, SMARCC1, SMARCC2, SMARCD1, SMARCD2, SMARCD3, SMARCE1, SMC1A, SMC1B, SMC2, SMC3, SMC4, SMC5, SMC6, SMCHD1, SMCO1, SMCO4, SMCR8, SMDT1, SMG1, SMG5, SMG6, SMG7, SMG8, SMG9,
SMIM10L1, SMIM10L2A, SMIM10L2B, SMIM12, SMIM13, SMIM14, SMIM15, SMIM19, SMIM20, SMIM26, SMIM28, SMIM29, SMIM30, SMIM31, SMIM33, SMIM35, SMIM5, SMIM7, SMIM8, SMKR1, SMNDC1, SMO, SMOX, SMPD1, SMPD2,
SMPD3, SMPD4, SMS, SMU1, SMUG1, SMURF2, SMYD2, SMYD3, SMYD4, SMYD5, SNAI1, SNAI2, SNAI3, SNAP23, SNAP25, SNAP29, SNAP47, SNAP91, SNAPC2, SNAPC3, SNAPC4, SNAPC5, SNAPIN, SNCG, SND1,
SNED1, SNF8, SNIP1, SNORC, SNPH, SNRK, SNRNP200, SNRNP25, SNRNP27, SNRNP35, SNRNP40, SNRNP70, SNRPA, SNRPA1, SNRPB, SNRPB2, SNRPC, SNRPD1, SNRPD2, SNRPD3, SNRPE, SNRPF, SNRPG, SNTA1, SNTB1,
SNTB2, SNU13, SNUPN, SNX1, SNX10, SNX11, SNX12, SNX13, SNX14, SNX15, SNX16, SNX17, SNX18, SNX19, SNX2, SNX21, SNX22, SNX24, SNX25, SNX27, SNX29, SNX3, SNX30, SNX31, SNX32,
SNX33, SNX4, SNX5, SNX6, SNX7, SNX8, SNX9, SOAT1, SOBP, SOCS1, SOCS2, SOCS3, SOCS4, SOCS5, SOCS6, SOCS7, SOD1, SOD2, SOHLH2, SON, SORBS1, SORBS2, SORBS3, SORCS1, SORCS2,
SORD, SORL1, SORT1, SOS1, SOS2, SOST, SOSTDC1, SOWAHA, SOWAHB, SOWAHC, SOWAHD, SOX12, SOX13, SOX14, SOX17, SOX18, SOX21, SOX5, SOX6, SOX7, SOX8, SOX9, SP1, SP100, SP110,
SP140, SP140L, SP2, SP3, SP4, SP5, SP7, SP8, SP9, SPA17, SPAAR, SPACA5, SPACA6, SPAG1, SPAG16, SPAG17, SPAG4, SPAG5, SPAG6, SPAG7, SPAG9, SPAM1, SPARC, SPART, SPAST,
SPATA1, SPATA12, SPATA17, SPATA2, SPATA20, SPATA22, SPATA24, SPATA2L, SPATA31F3, SPATA31G1, SPATA32, SPATA33, SPATA4, SPATA6, SPATA6L, SPATA7, SPATA9, SPATS2, SPATS2L, SPC24, SPC25, SPCS1, SPCS2, SPCS3, SPDL1,
SPDYC, SPECC1, SPECC1L, SPEF1, SPEF2, SPEG, SPEN, SPESP1, SPG11, SPG21, SPG7, SPHK2, SPICE1, SPIDR, SPIN1, SPIN4, SPINDOC, SPINK2, SPINK4, SPINK5, SPINK6, SPINT1, SPINT2, SPIRE1, SPIRE2,
SPMIP10, SPMIP4, SPNS1, SPNS2, SPNS3, SPOCD1, SPOP, SPOPL, SPOUT1, SPPL2A, SPPL2B, SPPL3, SPR, SPRED1, SPRED2, SPRING, SPRTN, SPRY1, SPRY2, SPRY4, SPRYD3, SPRYD4, SPRYD7, SPSB1, SPSB2,
SPSB4, SPTA1, SPTAN1, SPTB, SPTBN1, SPTBN4, SPTBN5, SPTLC1, SPTLC2, SPTLC3, SPTSSA, SPTSSB, SPTY2D1, SQLE, SQOR, SQSTM1, SRARP, SRBD1, SRC, SRCAP, SRCIN1, SRD5A1, SRD5A3, SREBF1, SREBF2,
SREK1, SREK1IP1, SRF, SRFBP1, SRGAP1, SRGAP2, SRGAP2B, SRGAP3, SRGN, SRI, SRM, SRP14, SRP19, SRP54, SRP68, SRP9, SRPK1, SRPK2, SRPRA, SRPX2, SRR, SRRD, SRRM1, SRRM2, SRRM3,
SRRM4, SRRM5, SRRT, SRSF1, SRSF10, SRSF11, SRSF12, SRSF2, SRSF3, SRSF4, SRSF5, SRSF6, SRSF7, SRSF8, SRSF9, SRXN1, SRY, SS18, SS18L1, SS18L2, SSB, SSBP1, SSBP2, SSBP3, SSBP4,
SSC5D, SSH1, SSH2, SSH3, SSNA1, SSPOP, SSR1, SSR2, SSR3, SSR4, SSRP1, SSTR5, SSU72, SSUH2, SSX2IP, ST13, ST14, ST18, ST20, ST3GAL1, ST3GAL2, ST3GAL3, ST3GAL4, ST3GAL5, ST3GAL6,
ST6GAL1, ST6GAL2, ST6GALNAC1, ST6GALNAC2, ST6GALNAC3, ST6GALNAC4, ST7, ST7L, ST8SIA1, ST8SIA3, ST8SIA4, ST8SIA5, STAG1, STAG2, STAG3, STAM, STAM2, STAMBP, STAMBPL1, STAP1, STAP2, STARD10, STARD13, STARD3NL, STARD4,
STARD5, STARD6, STARD7, STARD8, STARD9, STAT1, STAT2, STAT3, STAT4, STAT5A, STAT5B, STAT6, STATH, STAU1, STAU2, STC2, STEAP1, STEAP2, STEAP3, STEAP4, STEEP1, STIL, STIM1, STIM2, STIMATE,
STIMATE-MUSTN1, STING1, STIP1, STK10, STK11, STK11IP, STK16, STK17A, STK17B, STK24, STK26, STK3, STK31, STK32A, STK32C, STK33, STK35, STK36, STK38, STK38L, STK4, STK40, STKLD1, STMN1, STMN3,
STMP1, STN1, STOM, STOML1, STOML2, STON1, STON2, STOX1, STOX2, STPG1, STPG2, STPG4, STRA6, STRADA, STRADB, STRAP, STRBP, STRIP1, STRIP2, STRN, STRN3, STRN4, STS, STT3A, STT3B,
STUM, STX10, STX11, STX16, STX16-NPEPL1, STX17, STX18, STX19, STX1A, STX2, STX3, STX4, STX5, STX6, STX7, STXBP1, STXBP2, STXBP3, STXBP4, STXBP5, STYK1, STYX, STYXL1, SUB1, SUCLA2,
SUCLG1, SUCLG2, SUCO, SUDS3, SUFU, SUGCT, SUGP1, SUGP2, SUGT1, SULF2, SULT1A1, SULT1A2, SULT1C2, SULT2B1, SULT4A1, SULT6B1, SUMF1, SUMF2, SUMO1, SUMO2, SUN1, SUN2, SUN3, SUOX, SUPT16H,
SUPT20H, SUPT3H, SUPT4H1, SUPT5H, SUPT6H, SUPT7L, SUPV3L1, SURF1, SURF2, SURF4, SURF6, SUSD1, SUSD4, SUSD6, SUV39H1, SUV39H2, SUZ12, SV2A, SV2B, SVBP, SVEP1, SVIL, SVIP, SVOP, SVOPL,
SWAP70, SWI5, SWSAP1, SWT1, SYAP1, SYBU, SYCE2, SYCE3, SYCN, SYCP1, SYCP2, SYCP2L, SYDE2, SYF2, SYMPK, SYN1, SYNC, SYNCRIP, SYNDIG1L, SYNE1, SYNE2, SYNE4, SYNGAP1, SYNGR1, SYNGR2,
SYNGR3, SYNGR4, SYNJ1, SYNJ2, SYNJ2BP, SYNJ2BP-COX16, SYNPO2, SYNPR, SYNRG, SYP, SYPL1, SYPL2, SYS1, SYS1-DBNDD2, SYSRN, SYT1, SYT12, SYT13, SYT17, SYT2, SYT5, SYT7, SYT8, SYTL1, SYTL2,
SYTL3, SYTL4, SYTL5, SYVN1, SZRD1, SZT2, TAB1, TAB2, TAB3, TACC1, TACC2, TACC3, TACO1, TACR2, TADA1, TADA2B, TADA3, TAF1, TAF11, TAF12, TAF13, TAF15, TAF1A, TAF1B, TAF1C,
TAF1D, TAF2, TAF3, TAF4, TAF4B, TAF5, TAF5L, TAF6, TAF6L, TAF7, TAF8, TAF9, TAFA1, TAFA2, TAFA3, TAFA4, TAFAZZIN, TAGLN, TAGLN2, TAGLN3, TAL1, TAL2, TALDO1, TAMM41, TANC1,
TANGO2, TANGO6, TANK, TAOK1, TAOK2, TAOK3, TAP1, TAP2, TAPBP, TAPBPL, TAPT1, TARBP1, TARBP2, TARDBP, TARS1, TARS2, TARS3, TAS1R1, TAS1R3, TAS2R14, TAS2R40, TASL, TASOR, TASOR2, TASP1,
TATDN1, TATDN2, TATDN3, TAX1BP1, TAX1BP3, TBC1D1, TBC1D10A, TBC1D10B, TBC1D10C, TBC1D12, TBC1D13, TBC1D14, TBC1D15, TBC1D16, TBC1D17, TBC1D19, TBC1D2, TBC1D20, TBC1D22A, TBC1D22B, TBC1D23, TBC1D24, TBC1D25, TBC1D2B, TBC1D30,
TBC1D31, TBC1D32, TBC1D4, TBC1D5, TBC1D7, TBC1D8, TBC1D8B, TBC1D9, TBC1D9B, TBCA, TBCB, TBCC, TBCCD1, TBCD, TBCE, TBCEL, TBCK, TBK1, TBKBP1, TBL1X, TBL1XR1, TBL2, TBL3, TBP, TBPL1,
TBR1, TBX1, TBX18, TBX19, TBX2, TBX20, TBX21, TBX22, TBX3, TBX4, TBX6, TBXA2R, TBXAS1, TBXT, TC2N, TCAF1, TCAIM, TCAP, TCEA1, TCEA2, TCEA3, TCEAL1, TCEAL3, TCEANC, TCEANC2,
TCERG1, TCF12, TCF19, TCF21, TCF23, TCF24, TCF25, TCF3, TCF4, TCF7, TCF7L1, TCF7L2, TCFL5, TCHHL1, TCHP, TCIM, TCIRG1, TCN1, TCN2, TCOF1, TCP1, TCP10L, TCP11L1, TCP11L2, TCTA,
TCTN1, TCTN3, TDG, TDP1, TDP2, TDRD10, TDRD15, TDRD3, TDRD6, TDRD7, TDRD9, TDRKH, TEAD1, TEAD2, TEAD3, TEAD4, TEC, TECPR1, TECPR2, TECR, TEDC1, TEDC2, TEF, TEFM, TEKT3,
TELO2, TEN1, TENM2, TENM3, TENM4, TENT2, TENT4A, TENT4B, TENT5A, TENT5B, TENT5C, TEP1, TEPSIN, TERF1, TERF2, TERF2IP, TES, TESC, TESK1, TESK2, TESMIN, TESPA1, TET1, TET2, TET3,
TEX10, TEX12, TEX14, TEX15, TEX2, TEX22, TEX261, TEX30, TEX38, TEX47, TEX48, TEX9, TFAM, TFAP2A, TFAP2E, TFAP4, TFB1M, TFB2M, TFCP2, TFCP2L1, TFDP1, TFDP2, TFE3, TFEB, TFEC,
TFF1, TFG, TFIP11, TFPI, TFPT, TFR2, TFRC, TG, TGDS, TGFA, TGFB1, TGFB1I1, TGFB2, TGFB3, TGFBI, TGFBR1, TGFBR2, TGFBR3, TGFBR3L, TGFBRAP1, TGIF1, TGIF2, TGIF2-RAB5IF, TGM2, TGM5,
TGM6, TGOLN2, TGS1, THADA, THAP1, THAP10, THAP11, THAP12, THAP2, THAP3, THAP4, THAP5, THAP6, THAP7, THAP8, THAP9, THBD, THBS1, THBS3, THBS4, THEM4, THEM6, THG1L, THNSL1, THOC1,
THOC2, THOC5, THOC6, THOC7, THOP1, THRA, THRAP3, THRB, THRSP, THSD4, THSD7A, THSD8, THTPA, THUMPD1, THUMPD2, THUMPD3, THYN1, TIA1, TIAL1, TIAM2, TICAM1, TICAM2, TICRR, TIE1, TIFA,
TIGAR, TIGD1, TIGD2, TIGD3, TIGD4, TIGD5, TIGD6, TIGD7, TIMCC, TIMELESS, TIMM10, TIMM10B, TIMM13, TIMM17A, TIMM17B, TIMM21, TIMM22, TIMM23, TIMM23B, TIMM29, TIMM44, TIMM50, TIMM8B, TIMM9, TIMMDC1,
TIMP1, TIMP2, TIMP4, TINAGL1, TINF2, TIPARP, TIPE1, TIPIN, TIPRL, TIRAP, TJAP1, TJP1, TJP2, TJP3, TK1, TK2, TKFC, TKT, TLCD1, TLCD2, TLCD3A, TLCD3B, TLCD4, TLCD4-RWDD3, TLCD5,
TLDC2, TLE1, TLE2, TLE3, TLE4, TLE6, TLK2, TLL1, TLL2, TLN1, TLN2, TLNRD1, TLR1, TLR10, TLR3, TLR4, TLR5, TLR6, TLX1, TLX2, TLX3, TM2D1, TM2D2, TM2D3, TM4SF1,
TM4SF18, TM4SF19, TM4SF4, TM4SF5, TM7SF2, TM7SF3, TM9SF1, TM9SF2, TM9SF3, TM9SF4, TMA16, TMA7, TMBIM1, TMBIM4, TMBIM6, TMC1, TMC4, TMC5, TMC6, TMC7, TMC8, TMCC1, TMCC2, TMCO1, TMCO4,
TMCO6, TMED1, TMED10, TMED2, TMED3, TMED4, TMED5, TMED7, TMED8, TMED9, TMEFF1, TMEFF2, TMEM101, TMEM102, TMEM105, TMEM106A, TMEM106B, TMEM106C, TMEM107, TMEM11, TMEM115, TMEM116, TMEM117, TMEM120A, TMEM120B,
TMEM123, TMEM125, TMEM126A, TMEM126B, TMEM127, TMEM128, TMEM129, TMEM131, TMEM131L, TMEM132A, TMEM132B, TMEM134, TMEM135, TMEM138, TMEM139, TMEM140, TMEM141, TMEM143, TMEM144, TMEM145, TMEM147, TMEM14A, TMEM14B, TMEM14C, TMEM14EP,
TMEM150A, TMEM150B, TMEM154, TMEM158, TMEM160, TMEM161A, TMEM161B, TMEM164, TMEM165, TMEM167A, TMEM167B, TMEM168, TMEM169, TMEM170B, TMEM175, TMEM177, TMEM179, TMEM179B, TMEM18, TMEM181, TMEM182, TMEM183A, TMEM184A, TMEM184B, TMEM184C,
TMEM185A, TMEM185B, TMEM186, TMEM187, TMEM192, TMEM196, TMEM198, TMEM200A, TMEM200B, TMEM201, TMEM203, TMEM205, TMEM208, TMEM209, TMEM210, TMEM212, TMEM214, TMEM217, TMEM218, TMEM219, TMEM221, TMEM222, TMEM223, TMEM229A, TMEM229B,
TMEM230, TMEM231, TMEM232, TMEM237, TMEM238, TMEM239, TMEM242, TMEM243, TMEM245, TMEM248, TMEM25, TMEM250, TMEM253, TMEM254, TMEM255A, TMEM256, TMEM256-PLSCR3, TMEM258, TMEM259, TMEM26, TMEM260, TMEM263, TMEM265, TMEM266, TMEM267,
TMEM268, TMEM269, TMEM275, TMEM33, TMEM35B, TMEM37, TMEM38A, TMEM38B, TMEM39A, TMEM39B, TMEM40, TMEM41A, TMEM41B, TMEM42, TMEM43, TMEM44, TMEM45A, TMEM47, TMEM50B, TMEM51, TMEM52, TMEM52B, TMEM53, TMEM54, TMEM59,
TMEM59L, TMEM60, TMEM61, TMEM62, TMEM63A, TMEM63B, TMEM64, TMEM65, TMEM67, TMEM68, TMEM69, TMEM70, TMEM74, TMEM74B, TMEM78, TMEM79, TMEM80, TMEM82, TMEM86A, TMEM87A, TMEM87B, TMEM8B, TMEM9, TMEM91, TMEM92,
TMEM94, TMEM97, TMEM98, TMEM9B, TMF1, TMIE, TMIGD1, TMIGD2, TMIGD3, TMOD1, TMOD2, TMOD3, TMPO, TMPPE, TMPRSS11D, TMPRSS11F, TMPRSS13, TMPRSS15, TMPRSS4, TMPRSS7, TMPRSS9, TMSB10, TMSB15A, TMSB15B, TMSB4X,
TMT1A, TMT1B, TMTC2, TMTC3, TMTC4, TMUB1, TMUB2, TMX1, TMX2, TMX3, TMX4, TNC, TNF, TNFAIP1, TNFAIP2, TNFAIP3, TNFAIP8, TNFRSF10A, TNFRSF10B, TNFRSF10C, TNFRSF10D, TNFRSF11A, TNFRSF11B, TNFRSF12A, TNFRSF18,
TNFRSF19, TNFRSF1A, TNFRSF21, TNFRSF6B, TNFRSF9, TNFSF10, TNFSF12, TNFSF13, TNFSF13B, TNFSF15, TNFSF18, TNFSF4, TNFSF9, TNIK, TNIP1, TNIP2, TNK2, TNKS, TNKS2, TNNC1, TNNC2, TNNI3K, TNNT1, TNNT3, TNPO1,
TNPO2, TNPO3, TNRC18, TNRC6A, TNRC6B, TNRC6C, TNS1, TNS2, TNS3, TNS4, TNXB, TOB1, TOB2, TOE1, TOGARAM1, TOGARAM2, TOLLIP, TOM1, TOM1L1, TOM1L2, TOMM20, TOMM20L, TOMM22, TOMM34, TOMM40,
TOMM40L, TOMM5, TOMM6, TOMM7, TOMM70, TONSL, TOP1, TOP1MT, TOP2A, TOP2B, TOP3A, TOP3B, TOP6BL, TOPBP1, TOPORS, TOR1A, TOR1AIP1, TOR1AIP2, TOR1B, TOR2A, TOR4A, TOX, TOX2, TOX4, TP53,
TP53AIP1, TP53BP1, TP53BP2, TP53I13, TP53INP1, TP53INP2, TP53RK, TP63, TP73, TPBG, TPCN2, TPD52, TPD52L1, TPD52L2, TPGS1, TPGS2, TPH2, TPK1, TPM1, TPM2, TPM4, TPMT, TPP1, TPP2, TPPP,
TPR, TPRA1, TPRG1, TPRG1L, TPRKB, TPRN, TPSG1, TPST1, TPT1, TPX2, TRA2A, TRA2B, TRABD, TRABD2A, TRABD2B, TRADD, TRAF1, TRAF2, TRAF3, TRAF3IP2, TRAF3IP3, TRAF4, TRAF5, TRAF6, TRAF7,
TRAFD1, TRAIP, TRAJ27, TRAJ28, TRAJ34, TRAJ40, TRAJ6, TRAJ7, TRAK1, TRAK2, TRAM1, TRAM1L1, TRAM2, TRANK1, TRAP1, TRAPPC1, TRAPPC10, TRAPPC12, TRAPPC13, TRAPPC14, TRAPPC2, TRAPPC2B, TRAPPC2L, TRAPPC3, TRAPPC3L,
TRAPPC4, TRAPPC5, TRAPPC6A, TRAPPC6B, TRAPPC8, TRAPPC9, TRAV13-2, TRAV17, TRAV18, TRAV29DV5, TRAV36DV7, TRAV38-1, TRAV39, TRAV41, TRAV5, TRAV6, TRBJ1-1, TRBJ1-2, TRBV10-1, TRBV13, TRBV14, TRBV27, TRBV30, TRDC, TRDJ3,
TRDMT1, TRDN, TRDV3, TREM1, TRERF1, TREX1, TRGJP1, TRGJP2, TRGV1, TRHR, TRIAP1, TRIB1, TRIB2, TRIB3, TRIL, TRIM11, TRIM14, TRIM15, TRIM2, TRIM21, TRIM22, TRIM23, TRIM24, TRIM25, TRIM26,
TRIM27, TRIM28, TRIM29, TRIM3, TRIM32, TRIM33, TRIM34, TRIM35, TRIM36, TRIM37, TRIM38, TRIM39, TRIM4, TRIM41, TRIM44, TRIM46, TRIM47, TRIM5, TRIM52, TRIM54, TRIM56, TRIM59, TRIM6, TRIM6-TRIM34, TRIM65,
TRIM66, TRIM68, TRIM69, TRIM7, TRIM77, TRIM8, TRIM9, TRIML2, TRIO, TRIOBP, TRIP10, TRIP11, TRIP12, TRIP13, TRIP4, TRIP6, TRIR, TRIT1, TRMO, TRMT1, TRMT10A, TRMT10C, TRMT11, TRMT112, TRMT13,
TRMT1L, TRMT2A, TRMT44, TRMT5, TRMT6, TRMT61A, TRMT61B, TRMU, TRNAU1AP, TRNP1, TRNT1, TROAP, TRPA1, TRPC1, TRPC4AP, TRPC5, TRPM1, TRPM4, TRPM6, TRPM7, TRPM8, TRPS1, TRPT1, TRPV3, TRUB1,
TRUB2, TSACC, TSC1, TSC2, TSC22D1, TSC22D2, TSC22D3, TSC22D4, TSEN15, TSEN2, TSEN34, TSEN54, TSFM, TSGA10, TSHR, TSHZ1, TSHZ2, TSHZ3, TSKU, TSLIG1, TSLIG2, TSLIG3A, TSLIG3B, TSLIG3C, TSN,
TSNARE1, TSNAX, TSNAX-DISC1, TSNAXIP1, TSPAN1, TSPAN10, TSPAN12, TSPAN13, TSPAN14, TSPAN17, TSPAN18, TSPAN19, TSPAN33, TSPAN4, TSPAN5, TSPAN6, TSPAN7, TSPAN8, TSPAN9, TSPO, TSPO2, TSPYL1, TSPYL2, TSPYL4, TSPYL5,
TSR1, TSR2, TSR3, TSSC4, TSSK3, TSSK4, TSSK6, TST, TSTD1, TSTD2, TSTD3P, TTBK2, TTC1, TTC12, TTC13, TTC14, TTC16, TTC17, TTC19, TTC21A, TTC21B, TTC23, TTC3, TTC31, TTC32,
TTC33, TTC34, TTC36, TTC38, TTC39A, TTC39B, TTC39C, TTC4, TTC5, TTC6, TTC7A, TTC7B, TTC8, TTC9, TTC9B, TTC9C, TTF1, TTF2, TTI1, TTI2, TTL, TTLL1, TTLL11, TTLL12, TTLL13,
TTLL3, TTLL4, TTLL6, TTLL7, TTPA, TTR, TTYH1, TTYH2, TTYH3, TUBA1A, TUBA1B, TUBA1C, TUBA4A, TUBA4B, TUBB, TUBB2A, TUBB2B, TUBB3, TUBB4A, TUBB4B, TUBD1, TUBE1, TUBG1, TUBG2, TUBGCP3,
TUBGCP4, TUBGCP5, TUBGCP6, TUFM, TUFT1, TULP2, TULP3, TULP4, TUSC1, TUSC2, TUT1, TUT4, TUT7, TWF1, TWF2, TWIST1, TWIST2, TWNK, TWSG1, TXLNA, TXLNB, TXLNG, TXN, TXN2, TXNDC11,
TXNDC12, TXNDC16, TXNDC17, TXNDC2, TXNDC5, TXNDC9, TXNIP, TXNL1, TXNL4A, TXNL4B, TXNRD1, TXNRD2, TXNRD3, TYK2, TYMP, TYMS, TYRO3, TYSND1, TYW1, TYW1B, TYW2, TYW3, TYW5, TZMP1, U2AF1L4,
U2AF2, U2SURP, UACA, UAP1, UAP1L1, UBA1, UBA2, UBA3, UBA5, UBA52, UBA6, UBA7, UBAC1, UBAC2, UBALD1, UBALD2, UBAP1, UBAP1L, UBAP2, UBAP2L, UBASH3A, UBASH3B, UBB, UBC, UBE2A,
UBE2B, UBE2C, UBE2D1, UBE2D2, UBE2D3, UBE2D4, UBE2E1, UBE2E2, UBE2E3, UBE2F, UBE2F-SCLY, UBE2G1, UBE2G2, UBE2H, UBE2I, UBE2J1, UBE2J2, UBE2K, UBE2L5, UBE2L6, UBE2M, UBE2N, UBE2O, UBE2Q1, UBE2Q2,
UBE2R2, UBE2S, UBE2T, UBE2V1, UBE2V2, UBE2W, UBE2Z, UBE3A, UBE3B, UBE3C, UBE3D, UBE4A, UBE4B, UBFD1, UBIAD1, UBL3, UBL5, UBL7, UBLCP1, UBN1, UBOX5, UBP1, UBQLN1, UBQLN2, UBQLN4,
UBR1, UBR2, UBR3, UBR4, UBR5, UBR7, UBTD1, UBTD2, UBTF, UBXN1, UBXN10, UBXN11, UBXN2A, UBXN2B, UBXN4, UBXN6, UCHL1, UCHL3, UCHL5, UCK1, UCK2, UCKL1, UCN2, UCN3, UCP2,
UEVLD, UFD1, UFL1, UFM1, UFSP1, UFSP2, UGCG, UGDH, UGGT1, UGGT2, UGP2, UGT1A5, UGT1A6, UGT2B10, UGT2B28, UGT8, UHRF2, UIMC1, ULBP1, ULBP2, ULBP3, ULK1, ULK2, ULK3, ULK4,
UMAD1, UMODL1, UMPS, UNC119B, UNC13A, UNC13B, UNC13D, UNC45A, UNC50, UNC5A, UNC5B, UNC5CL, UNC79, UNC80, UNC93B1, UNG, UNK, UNKL, UPB1, UPF1, UPF2, UPF3A, UPF3B, UPK2, UPK3A,
UPP1, UPP2, UPRT, UQCC1, UQCC2, UQCC3, UQCC4, UQCC5, UQCC6, UQCR10, UQCR11, UQCRB, UQCRC1, UQCRC2, UQCRH, UQCRQ, URB1, URB2, URGCP, URGCP-MRPS24, URI1, URM1, UROC1, UROD, UROS,
USE1, USF1, USF2, USF3, USH1G, USHBP1, USO1, USP1, USP10, USP11, USP12, USP13, USP15, USP16, USP19, USP2, USP20, USP21, USP22, USP24, USP25, USP27X, USP28, USP3, USP30,
USP31, USP32, USP33, USP34, USP35, USP36, USP37, USP38, USP39, USP4, USP40, USP42, USP43, USP45, USP46, USP47, USP48, USP49, USP5, USP51, USP53, USP54, USP6NL, USP7, USP8,
USP9X, USPL1, UST, UTP11, UTP14A, UTP15, UTP18, UTP20, UTP23, UTP25, UTP3, UTP4, UTP6, UTRN, UTS2B, UVRAG, UVSSA, UXS1, UXT, VAC14, VAMP1, VAMP2, VAMP3, VAMP4, VAMP7,
VAMP8, VANGL1, VAPA, VAPB, VARS1, VARS2, VASH1, VASP, VAT1, VAV2, VAV3, VAX1, VAX2, VCAN, VCF1, VCF2, VCL, VCP, VCPIP1, VCPKMT, VDAC1, VDAC2, VDAC3, VDR, VEGFA,
VEGFB, VEGFC, VENTX, VEPH1, VEZF1, VEZT, VGF, VGLL2, VGLL3, VGLL4, VIL1, VILL, VIM, VIPAS39, VIRMA, VKORC1, VKORC1L1, VMA12, VMA21, VMA22, VMAC, VMO1, VMP1, VNN1, VNN3P,
VOPP1, VPS11, VPS13A, VPS13B, VPS13C, VPS13D, VPS16, VPS18, VPS25, VPS26B, VPS26C, VPS28, VPS29, VPS33A, VPS33B, VPS35, VPS35L, VPS36, VPS37A, VPS37B, VPS37C, VPS37D, VPS39, VPS41, VPS45,
VPS4A, VPS4B, VPS50, VPS51, VPS52, VPS53, VPS54, VPS72, VPS8, VPS9D1, VRK1, VRK2, VRK3, VRTN, VSIG10, VSIG10L, VSIG8, VSIR, VSNL1, VSTM2L, VSTM5, VTA1, VTCN1, VTI1A, VTI1B,
VTN, VWA1, VWA2, VWA3B, VWA5A, VWA5B2, VWA7, VWA8, VWCE, VWDE, WAC, WAPL, WARS1, WARS2, WAS, WASF1, WASF2, WASF3, WASHC2A, WASHC2C, WASHC3, WASHC4, WASHC5, WASL, WBP1,
WBP11, WBP1L, WBP2, WBP4, WDCP, WDFY1, WDFY2, WDFY3, WDHD1, WDPCP, WDR1, WDR11, WDR12, WDR13, WDR17, WDR18, WDR19, WDR20, WDR24, WDR25, WDR27, WDR3, WDR31, WDR33, WDR35,
WDR36, WDR37, WDR38, WDR4, WDR43, WDR44, WDR45, WDR45B, WDR46, WDR47, WDR48, WDR49, WDR5, WDR53, WDR54, WDR55, WDR59, WDR5B, WDR6, WDR62, WDR64, WDR7, WDR70, WDR73, WDR74,
WDR75, WDR76, WDR77, WDR81, WDR82, WDR83, WDR83OS, WDR87, WDR89, WDR90, WDR91, WDR93, WDSUB1, WDTC1, WEE1, WEE2, WFDC3, WFIKKN1, WFIKKN2, WFS1, WHAMM, WHR1, WHRN, WIPF2, WIPF3,
WIPI1, WIPI2, WIZ, WLS, WNK1, WNK2, WNT1, WNT10B, WNT11, WNT16, WNT2B, WNT4, WNT5A, WNT5B, WNT6, WNT7A, WNT7B, WNT9A, WRAP53, WRAP73, WRNIP1, WSB1, WSB2, WT1, WTAP,
WTIP, WWC1, WWC2, WWOX, WWP1, WWP2, WWTR1, XAB2, XAF1, XBP1, XDH, XIAP, XIRP2, XK, XKR7, XKR8, XKR9, XKRX, XPA, XPC, XPNPEP1, XPNPEP3, XPO1, XPO4, XPO5,
XPO6, XPO7, XPOT, XPR1, XRCC1, XRCC2, XRCC3, XRCC4, XRCC5, XRCC6, XRN1, XRN2, XRRA1, XTBD1, XXYLT1, XYLB, XYLT1, XYLT2, YAE1, YAF2, YAP1, YARS1, YARS2, YBEY, YBX1,
YBX2, YBX3, YDJC, YEATS2, YEATS4, YES1, YIF1A, YIPF1, YIPF2, YIPF3, YIPF4, YIPF5, YIPF7, YJU2, YJU2B, YKT6, YLPM1, YME1L1, YOD1, YPEL1, YPEL2, YPEL5, YRDC, YTHDC1, YTHDC2,
YTHDF1, YTHDF2, YTHDF3, YWHAB, YWHAE, YWHAG, YWHAH, YWHAQ, YWHAZ, YY1, YY1AP1, ZAP70, ZAR1L, ZBED1, ZBED11, ZBED2, ZBED3, ZBED4, ZBED5, ZBED6, ZBED8, ZBED8L, ZBP1, ZBTB1, ZBTB10,
ZBTB11, ZBTB12, ZBTB14, ZBTB17, ZBTB18, ZBTB2, ZBTB20, ZBTB21, ZBTB22, ZBTB24, ZBTB25, ZBTB26, ZBTB3, ZBTB32, ZBTB33, ZBTB34, ZBTB35, ZBTB37, ZBTB38, ZBTB39, ZBTB4, ZBTB40, ZBTB41, ZBTB42, ZBTB43,
ZBTB44, ZBTB45, ZBTB46, ZBTB47, ZBTB48, ZBTB49, ZBTB5, ZBTB6, ZBTB7A, ZBTB7B, ZBTB7C, ZBTB8A, ZBTB8B, ZC2HC1A, ZC2HC1C, ZC3H10, ZC3H11A, ZC3H11D, ZC3H12A, ZC3H12C, ZC3H12D, ZC3H13, ZC3H14, ZC3H15, ZC3H18,
ZC3H3, ZC3H4, ZC3H6, ZC3H7A, ZC3H7B, ZC3H8, ZC3HAV1, ZC3HAV1L, ZC3HC1, ZC4H2, ZCCHC10, ZCCHC12, ZCCHC14, ZCCHC17, ZCCHC18, ZCCHC2, ZCCHC24, ZCCHC4, ZCCHC7, ZCCHC8, ZCCHC9, ZCRB1, ZCWPW1, ZCWPW2, ZDBF2,
ZDHHC1, ZDHHC12, ZDHHC13, ZDHHC14, ZDHHC16, ZDHHC18, ZDHHC2, ZDHHC21, ZDHHC23, ZDHHC24, ZDHHC3, ZDHHC4, ZDHHC5, ZDHHC6, ZDHHC7, ZDHHC8, ZDHHC9, ZEB1, ZEB2, ZER1, ZFAND1, ZFAND2A, ZFAND3, ZFAND4, ZFAND5,
ZFAND6, ZFAT, ZFC3H1, ZFHX2, ZFHX3, ZFHX4, ZFP1, ZFP14, ZFP36, ZFP36L1, ZFP36L2, ZFP37, ZFP41, ZFP57, ZFP62, ZFP69B, ZFP90, ZFP91, ZFP91-CNTF, ZFPL1, ZFPM1, ZFPM2, ZFR, ZFTA, ZFTRAF1,
ZFX, ZFYVE1, ZFYVE16, ZFYVE19, ZFYVE21, ZFYVE26, ZFYVE27, ZFYVE28, ZFYVE9, ZG16B, ZGPAT, ZGRF1, ZHX1, ZHX1-C8orf76, ZHX2, ZHX3, ZIC1, ZIC2, ZIC4, ZIC5, ZKSCAN1, ZKSCAN2, ZKSCAN3, ZKSCAN4, ZKSCAN5,
ZKSCAN8, ZMAT1, ZMAT2, ZMAT4, ZMAT5, ZMIZ1, ZMIZ2, ZMPSTE24, ZMYM1, ZMYM2, ZMYM3, ZMYM4, ZMYM5, ZMYM6, ZMYND10, ZMYND11, ZMYND12, ZMYND15, ZMYND19, ZMYND8, ZNF10, ZNF101, ZNF106, ZNF107, ZNF114,
ZNF117, ZNF12, ZNF121, ZNF124, ZNF133, ZNF134, ZNF136, ZNF138, ZNF14, ZNF140, ZNF141, ZNF142, ZNF143, ZNF146, ZNF148, ZNF155, ZNF16, ZNF160, ZNF165, ZNF169, ZNF17, ZNF174, ZNF175, ZNF177, ZNF18,
ZNF180, ZNF181, ZNF182, ZNF184, ZNF185, ZNF189, ZNF19, ZNF195, ZNF197, ZNF2, ZNF20, ZNF202, ZNF205, ZNF207, ZNF211, ZNF212, ZNF213, ZNF215, ZNF217, ZNF219, ZNF221, ZNF223, ZNF224, ZNF225, ZNF226,
ZNF227, ZNF23, ZNF230, ZNF234, ZNF235, ZNF236, ZNF239, ZNF24, ZNF248, ZNF25, ZNF250, ZNF253, ZNF256, ZNF26, ZNF260, ZNF263, ZNF264, ZNF266, ZNF268, ZNF274, ZNF275, ZNF276, ZNF277, ZNF280A, ZNF280B,
ZNF280C, ZNF280D, ZNF281, ZNF282, ZNF283, ZNF284, ZNF286A, ZNF286B, ZNF292, ZNF296, ZNF3, ZNF300, ZNF302, ZNF304, ZNF316, ZNF317, ZNF318, ZNF319, ZNF32, ZNF320, ZNF322, ZNF324, ZNF324B, ZNF326, ZNF331,
ZNF333, ZNF335, ZNF337, ZNF33A, ZNF33B, ZNF34, ZNF343, ZNF345, ZNF346, ZNF35, ZNF350, ZNF354A, ZNF354B, ZNF354C, ZNF362, ZNF365, ZNF367, ZNF37A, ZNF383, ZNF384, ZNF385A, ZNF385B, ZNF385C, ZNF385D, ZNF391,
ZNF394, ZNF395, ZNF396, ZNF397, ZNF398, ZNF407, ZNF408, ZNF41, ZNF410, ZNF414, ZNF416, ZNF417, ZNF420, ZNF423, ZNF425, ZNF426, ZNF428, ZNF43, ZNF430, ZNF431, ZNF432, ZNF436, ZNF438, ZNF44, ZNF440,
ZNF441, ZNF442, ZNF443, ZNF444, ZNF445, ZNF446, ZNF449, ZNF451, ZNF460, ZNF461, ZNF462, ZNF467, ZNF473, ZNF474, ZNF48, ZNF480, ZNF484, ZNF485, ZNF487, ZNF488, ZNF496, ZNF497, ZNF500, ZNF503, ZNF507,
ZNF510, ZNF511-PRAP1, ZNF512, ZNF513, ZNF514, ZNF516, ZNF517, ZNF518A, ZNF519, ZNF521, ZNF524, ZNF526, ZNF527, ZNF536, ZNF543, ZNF544, ZNF547, ZNF548, ZNF551, ZNF552, ZNF554, ZNF555, ZNF557, ZNF558, ZNF559,
ZNF561, ZNF562, ZNF563, ZNF564, ZNF565, ZNF566, ZNF567, ZNF568, ZNF569, ZNF57, ZNF570, ZNF571, ZNF572, ZNF573, ZNF574, ZNF575, ZNF576, ZNF577, ZNF579, ZNF580, ZNF581, ZNF582, ZNF583, ZNF584, ZNF585A,
ZNF585B, ZNF586, ZNF587B, ZNF589, ZNF592, ZNF593, ZNF594, ZNF596, ZNF597, ZNF598, ZNF599, ZNF600, ZNF608, ZNF609, ZNF611, ZNF613, ZNF614, ZNF615, ZNF616, ZNF619, ZNF620, ZNF621, ZNF622, ZNF623, ZNF624,
ZNF627, ZNF628, ZNF629, ZNF630, ZNF638, ZNF639, ZNF641, ZNF644, ZNF646, ZNF649, ZNF652, ZNF653, ZNF654, ZNF655, ZNF664, ZNF668, ZNF669, ZNF670, ZNF670-ZNF695, ZNF672, ZNF674, ZNF675, ZNF678, ZNF680, ZNF682,
ZNF684, ZNF687, ZNF688, ZNF689, ZNF691, ZNF692, ZNF695, ZNF696, ZNF697, ZNF699, ZNF7, ZNF70, ZNF700, ZNF703, ZNF704, ZNF705A, ZNF706, ZNF707, ZNF708, ZNF709, ZNF710, ZNF711, ZNF713, ZNF714, ZNF721,
ZNF724, ZNF726, ZNF736, ZNF738, ZNF74, ZNF740, ZNF746, ZNF747, ZNF749, ZNF75A, ZNF75D, ZNF76, ZNF761, ZNF764, ZNF766, ZNF768, ZNF77, ZNF770, ZNF771, ZNF772, ZNF773, ZNF774, ZNF775, ZNF776, ZNF777,
ZNF778, ZNF780A, ZNF780B, ZNF782, ZNF783, ZNF785, ZNF786, ZNF787, ZNF789, ZNF79, ZNF790, ZNF791, ZNF792, ZNF793, ZNF799, ZNF8, ZNF804A, ZNF805, ZNF808, ZNF81, ZNF821, ZNF823, ZNF827, ZNF829, ZNF830,
ZNF831, ZNF836, ZNF837, ZNF839, ZNF84, ZNF843, ZNF845, ZNF85, ZNF850, ZNF852, ZNF860, ZNF862, ZNF865, ZNF879, ZNF880, ZNF891, ZNF91, ZNF92, ZNFX1, ZNHIT1, ZNHIT2, ZNHIT3, ZNHIT6, ZNRD2, ZNRF1,
ZNRF2, ZNRF3, ZP3, ZPBP, ZPR1, ZRANB2, ZRANB3, ZRSR2, ZSCAN12, ZSCAN16, ZSCAN18, ZSCAN2, ZSCAN20, ZSCAN21, ZSCAN22, ZSCAN23, ZSCAN25, ZSCAN26, ZSCAN29, ZSCAN30, ZSCAN31, ZSCAN32, ZSCAN5A, ZSCAN9, ZSWIM3,
ZSWIM4, ZSWIM5, ZSWIM6, ZSWIM7, ZSWIM8, ZSWIM9, ZUP1, ZW10, ZWILCH, ZWINT, ZXDC, ZYG11A, ZYX, ZZEF1, ZZZ3
